# folic acid-containing compound metabolic process

Organism: Candida parapsilosis CDC317
Source: Gene Ontology annotations
Aspect: biological process
Evidence codes: IEA electronic annotation

The chemical reactions and pathways involving a folic acid-containing compound, i.e. any of a group of heterocyclic compounds based on the pteroic acid skeleton conjugated with one or more L-glutamic acid or L-glutamate units.

Genes annotated directly (1):
- FOL1 (trifunctional dihydropteroate synthetase/dihydrohydroxymethylpterin pyrophosphokinase/dihydroneopterin aldolase): acts upstream of or within, IEA

Further genes annotated to more specific terms (5):
- SHM1 (glycine hydroxymethyltransferase)
- CPAR2_212740 (tetrahydrofolate synthase)
- MIS11 (trifunctional formate-tetrahydrofolate ligase/methenyltetrahydrofolate cyclohydrolase/methylenetetrahydrofolate dehydrogenase)
- CPAR2_101130 (GTP cyclohydrolase I)
- SHM2 (glycine hydroxymethyltransferase)

Identifier: GO:0006760
Synonyms: folate and derivative metabolic process; folate and derivative metabolism; folate-containing compound metabolic process; folate-containing compound metabolism; folic acid and derivative metabolic process; folic acid and derivative metabolism
Parent terms: is a modified amino acid metabolic process; is a pteridine-containing compound metabolic process
Child terms with annotated genes: folic acid-containing compound biosynthetic process (6); tetrahydrofolate metabolic process (4)
